GO term: protein deglutathionylation
Species: Danio rerio
Database: Gene Ontology annotations
Description: The protein modification process in which a glutathione molecule is removed from a protein amino acid by breaking a disulfide linkage.
Identifier: GO:0080058
Synonyms: protein amino acid deglutathionylation
Parent terms: is a protein modification process
Aspect: biological process
Evidence codes: IDA direct assay

Genes annotated directly (1):
- glrx2 (glutaredoxin 2): acts upstream of or within, IDA PMID:24277839; IDA PMID:24944912
